Organism: Homo sapiens
Source: Harmonizome dataset GlyGen Glycosylated Proteins
Set type: glycan
Association: protein-ligand (chemical) associations curated from protein association studies
Measurement: association by literature curation

Genes (9):
LGALS3BP, ORM1, IGHM, APOD, HP, VWF, CP, SERPINA3, ORM2

Gene list: G41044JW
Link: https://glygen.org/glycan/G41044JW
